Phenotype: resistance to methotrexate
Species: Schizosaccharomyces pombe
Database: PomBase single-locus phenotype annotations
Description: An increased chemical resistance phenotype observed in the vegetative growth phase of the life cycle in which cells grow in the presence of a higher concentration of methotrexate than normal.
Identifier: FYPO:0003325
Synonyms: resistance to methotrexate during vegetative growth; resistant to methotrexate
Parent terms: is a increased resistance to chemical during vegetative growth

Genes whose perturbation gives this phenotype (1):
- dfr1 (dihydrofolate reductase/ lysophospholipase fusion protein Dfr1): dfr1+ (wild_type, Overexpression, cell growth assay) PMID:8088538
